Organism: Homo sapiens
Source: ChEA3 tissue library, adipose
Content: genes co-expressed with the factor in samples of this tissue

Co-expressed genes (300):
JUN, FOSB, DUSP1, JUNB, FOS, CSRNP1, PPP1R15A, MCL1, NFKBIZ, SOCS3, IER2, ZFP36, SLC25A25, PLK3, MARK2P8, SLC2A3, ARID5A, NR4A2, NR4A1, PPP1R15B, HBEGF, C11orf96, GADD45B, MYC, NLRP3,
NFATC2, EGR1, UBE2CP3, FOSL2, RFX2, EGR3, ATF3, DLC1, ETF1P2, KLF6, RP11-631M6.3, RPL3P6, RHOB, SGK1, BHLHE40, NR4A3, RP11-16E23.4, PLSCR2, TRIB1, TSC22D2, CHD1, TEDC1, EGR2, C11orf91, GPRC5A,
SOX17, SERTAD1, MAP3K8, ACTG1P14, ADAMTS1, ELL, ETS2, PNRC1, ALDH7A1P2, NFATC1, BANF1P1, PRELID1P3, AC005042.2, TLNRD1, RP11-254B13.4, CXCL2, KDM6B, ADAMTS4, DUSP2, HIVEP1, SIK1, RPS16P5, CH507-42P11.8, SBNO2, PDCD1,
JMJD1C, PIM1, BRD1, TRA2B, RGPD5, RP11-668G10.2, AC073410.1, RP11-745A24.1, CEMIP2, KLF2, THBD, EIF4EP1, JUND, PPRC1, BCOR, SEMA4A, RP11-293A21.2, ZNF460, AC002543.2, APOLD1, UBR4, RP11-571F15.2, RP11-367H5.8, MIDN, RP11-391L3.5,
CHSY1, H3-3B, FBXW4P1, LRP1, RP11-384A12.1, RARA, PEBP1P3, MAT2A, AC010240.2, HES1, ITPRIP, USP36, RP11-86K22.1, LINGO3, MAFK, RP11-107K17.2, MACF1, STAB1, RP11-193I22.2, RNF19B, AC096921.2, ADAMTS9, NFKBID, SELE, NTN1,
SPATA31G1, ARL5B, PDCL3P5, LMNA, LONRF3, TVP23CP1, CTC-232P5.4, GATA6, RP11-456P18.2, LETM2, ATP6V0E1P1, SON, ADGRL3, U2AF1, BLZF2P, ADAMTSL2, TMEM14EP, ATP5PDP4, MAP3K14, C2CD4B, PDE4B, TP53BP2, RPL12P31, AHNAK, SNAI1,
CAP2P1, ZNF415P1, HSPA1A, ITPR1, ACSM6, ARID5B, CEBPD, RP11-117N2.2, CH25H, SAMD4A, RP11-397P13.6, RPL4P6, AC079807.3, RELL1, ARC, ARHGAP26, METRNL, MRTFA, SPTBN1, HIVEP2, RP5-916O11.3, ATP11A, RPS20P22, RP11-312B8.2, BRPF1,
ZNF331, AC018463.4, RP11-436M15.1, BACH1, KLC1, HUWE1, AC073052.1, AL136097.1, RPS20P15, JMJD6, RYR2, ATXN1, CLCF1, ELF2, SUMO2P8, RP11-43D4.2, RP1-261D10.1, NUP153, SKIL, AP004290.1, RP11-958N24.1, AKAP13, RP11-271C24.3, RP11-295B17.6, AC073109.2,
SETP10, CHCHD4P4, EDDM3CP, PKD1P6, CCNJP2, AC002366.3, RP11-420A21.1, RASGEF1B, AL928654.7, RP11-453N18.1, MAGI3, KBTBD11-OT1, RNF113B, TNXB, IL1RAP, TRRAP, TET3, DYNLT4, PDLIM3, THBS1, USP9X, CDC42EP2, RBMS1P1, IGF1R, GAS7,
VPS13D, NFKB1, TBX20, SMAD7, RP11-288H12.3, PKD1P1, AFF4, SRF, SAMSN1, PLCG2, RP5-979D14.1, RND1, RP11-392A14.9, AC005105.2, FCAR, SEMA4C, KLF7, RP11-274J7.3, CCDC85C, RLIMP1, LATS2, ITPKC, AKNA, MEGF6, DOT1L,
RRP12, CCDC141, AF196972.3, AL513122.2, HERC2, IL4R, HIPK1, UPP1, ZFP36L1, KLF9, JAG1, FABP2, AC016831.6, CDH19, KRT8P18, ARAP2, RPL12P24, CTD-2036J7.1, RP11-415I12.2, RP11-631M21.7, GSTM3P2, FOXP1, RANBP2, RP11-288K12.1, MED13,
RELT, TAMALIN, RP11-484L7.2, ADGRD1, EMP1, ZNF516, GPX2, MEF2D, NUFIP2, RP11-216N14.7, HECTD4, RNF122, WDFY3, LRRC8A, CD55, RP11-345I18.1, DOCK4, TLE4, SAMD11P1, PER2, CDK13, TAS2R46, SLC11A1, EVA1C, HEG1

Transcription factor: KLF4 (KLF transcription factor 4)
